thiopurine S-methyltransferase activity
Rattus norvegicus, Gene Ontology annotations

Catalysis of the reaction: S-adenosyl-L-methionine + a thiopurine = S-adenosyl-L-homocysteine + a thiopurine S-methylether.

Identifier: GO:0008119
Parent terms: is a S-methyltransferase activity; is a S-adenosylmethionine-dependent methyltransferase activity
Aspect: molecular function
Evidence codes: IBA biological aspect of ancestor; IEA electronic annotation; ISO sequence orthology; ISS sequence or structural similarity

Genes annotated directly (1):
- Tpmt (thiopurine S-methyltransferase): enables, IEA; ISS; IBA; ISO
